positive regulation of autophagy
Xenopus tropicalis, Gene Ontology annotations

Any process that activates, maintains or increases the rate of autophagy. Autophagy is the process in which cells digest parts of their own cytoplasm.

Identifier: GO:0010508
Parent terms: is a positive regulation of catabolic process; is a regulation of autophagy
Regulates: positively regulates autophagy
Child terms with annotated genes: positive regulation of macroautophagy (14); positive regulation of autophagy of mitochondrion (1)
Aspect: biological process
Evidence codes: IBA biological aspect of ancestor; IEA electronic annotation; ISS sequence or structural similarity

Genes annotated directly (2):
- ambra1 (autophagy/beclin-1 regulator 1): acts upstream of or within, IEA
- rnf152 (ring finger protein 152): acts upstream of or within, IEA | involved in, IBA

Genes annotated directly: acts upstream of or within, ISS (4):
- becn1 (beclin 1, autophagy related)
- flcn (folliculin)
- foxo1 (forkhead box O1)
- sh3bp4 (SH3-domain binding protein 4)

Genes annotated directly: involved in, IBA (7):
tmem59, gsk3a, plekhf1, nprl3, gsk3b, tfeb, svip

Further genes annotated to more specific terms (15):
- atg2a (autophagy related 2A)
- fbxo7 (F-box protein 7)
- ikbke (inhibitor of nuclear factor kappa B kinase subunit epsilon)
- rab3gap1 (RAB3 GTPase activating protein catalytic subunit 1)
- sesn1 (sestrin 1)
- sesn2 (sestrin 2)
- sesn3 (sestrin 3)
- snx30 (sorting nexin family member 30)
- snx4 (sorting nexin 4)
- sting1 (stimulator of interferon response cGAMP interactor 1)
- tbk1 (TANK binding kinase 1)
- trim13 (tripartite motif containing 13)
- trim59 (tripartite motif containing 59)
- tsc2 (TSC complex subunit 2)
- wdr24 (WD repeat domain 24)
